Carbon-nitrogen hydrolases of cyclic amidines (CNHCAN)
Drosophila melanogaster, FlyBase gene groups

Identifier: FBgg0002100
Parent terms: subgroup of Carbon-nitrogen hydrolases (non-peptidase) (CNHNP)
Child terms with annotated genes: Cytidine deaminases (CYDA) (3); Unclassified carbon-nitrogen hydrolases of cyclic amidines (CNHNP-U) (7); Adenosine deaminases (ADA) (9)

Cytidine deaminases (CYDA) (3):
CG8353, CG8349, CG8360

Unclassified carbon-nitrogen hydrolases of cyclic amidines (CNHNP-U) (7):
AMPdeam, CG11089, CG6951, DhpD, Nmdmc, Pu, pug

Adenosine deaminases (ADA) (9):
- Ada (Adenosine deaminase)
- Adar (Adenosine deaminase acting on RNA)
- Adat1 (Adenosine deaminase, tRNA-specific 1)
- Adgf-A (Adenosine deaminase-related growth factor A)
- Adgf-A2 (Adenosine deaminase-related growth factor A2)
- Adgf-B (Adenosine deaminase-related growth factor B)
- Adgf-C (Adenosine deaminase-related growth factor C)
- Adgf-D (Adenosine deaminase-related growth factor D)
- CG5292 (uncharacterized protein)
